Phenotype: type B pancreatic cell differentiation
Species: Danio rerio
Database: ZFIN single-gene phenotypes, by affected structure or process
Description: The process in which relatively unspecialized cells acquire specialized structural and/or functional features of a type B pancreatic cell. A type B pancreatic cell is a cell located towards center of the islets of Langerhans that secretes insulin.
Identifier: GO:0003309
Synonyms: pancreatic B cell differentiation; pancreatic beta cell differentiation
Parent terms: is a enteroendocrine cell differentiation; part of endocrine pancreas development
Child terms with annotated genes: type B pancreatic cell development (3)
Aspect: biological process

Genes whose perturbation gives this phenotype (5):
- ins (preproinsulin): (premature) jh1Tg + MO2-ins ZDB-PUB-151216-14
- mnx1 (motor neuron and pancreas homeobox 1): (decreased occurrence) os26Tg + MO2-mnx1 ZDB-PUB-111026-6; (decreased occurrence) AB + MO2-mnx1 ZDB-PUB-111026-6; (disrupted) m1018Tg; nl1Tg + MO2-mnx1 ZDB-PUB-111114-14; 1 more
- pax6b (paired box 6b): (disrupted) AB + MO5-pax6b ZDB-PUB-100302-2; (disrupted) pax6b<sa86/sa86> ZDB-PUB-100302-2; (disrupted) AB + MO5-pax6b + MO8-pax6b ZDB-PUB-100302-2; 2 more
- pdx1 (pancreatic and duodenal homeobox 1): (disrupted) m1018Tg; nl1Tg + MO1-pdx1 ZDB-PUB-111114-14
- sox9b (SRY-box transcription factor 9b): (decreased process quality) sox9b<fh313/fh313> ZDB-PUB-120430-10

Further genes annotated to more specific terms (3):
- dachb (dachshund b)
- lama1 (laminin subunit alpha 1)
- hnf1ba (HNF1 homeobox Ba)
